# hsa-miR-3664-3p

Organism: Homo sapiens
Source: Harmonizome dataset TargetScan Predicted Nonconserved microRNA Targets
Set type: microRNA
Association: target gene-microRNA associations predicted using nonconserved miRNA seed sequences
Measurement: association by computational motif search

Genes (628):
STRA6, TKT, BAP1, RNF4, GNRHR, UGT2B7, DBF4, CHAD, NGDN, RAB32, PIAS2, MTMR4, SLC35E2A, SOFU1, ALG14, FBN1, AKR1D1, MED4, PCDHB5, TOMM6, KLHL27, CEP72, DYNC1I2, PUS10, PUS7L,
F2RL2, NIPSNAP3B, TMCC2, KIAA0586, AFM, TMEM50B, ZNF860, LOC154872, ARL14, ASPH, GALNT15, RSAD2, SLC38A10, GON7, VDAC1, CCDC191, LPIN3, MYH15, EXTL2, DAPK1, HS6ST2, NXF1, ARF4, ALKBH8, LY6H,
KCNU1, PDGFD, KLHL8, TMEM45B, MED23, DOCK8-AS1, FZD2, ODF2, RAD1, IST1, USP10, LOC100506422, KLHL12, PGBD3, PEG3, GYPE, BCR, ARSD, CD5, CMTR1, TBC1D4, KIF2B, DPP8, EML6, SPRR2G,
TUBB1, RIC8B, HOXA2, ATF3, TMEM139, EDA2R, BUB3, CRISP3, C6, PPT1, NAALADL1, ADGRG6, NRAP, CCDC51, SMC2, PDZD7, PID1, ORAI2, PLA2G5, KY, PACSIN2, RNASE11, H4C3, H2BC18, RTCA,
SSX2IP, FPR3, SIRPG, DNAJB9, SLC22A14, CHRNA10, CECR2, SLC34A2, RERE, DBNDD2, DHRS13, BMP3, ACOT8, AKAP10, MB21D2, SLC22A3, KRT10-AS1, LOC253044, KCNS1, ADAMTS16, PNMA2, PAPSS2, LCK, ELOB, PUDP,
CD79B, PRXL2B, ZNF572, SMIM3, CLPSL2, ZNF501, MYD88, LRIG2, CRX, RAPGEF4, TMIGD2, REM2, ZNF385C, FAAP24, CLN5, TMEM187, MPZL3, PHEX, H6PD, CCDC172, LNPK, CNTN5, CCDC42, NCR3, SVBP,
ZNF419, NRARP, NFYA, DORIP1, CTSZ, HKDC1, ITGB5, CEACAM3, AP3S2, LMAN2, SLC15A4, ACTL8, TMEM191B, RIN2, IL12RB2, ZNF43, ATF7IP2, SART3, KCNJ2, PSORS1C2, ADGRF4, ZNF592, ASB8, VSTM4, DPCD,
GEMIN7, TMEM216, PRRC2B, GDF15, ZBTB12, SNX29, ELK4, DTNBP1, RET, SERAC1, JPH3, UNC5D, RPS29, MUM1, C1orf210, AHNAK, RIPOR3, LARP6, DDN, TMLHE, LRRC61, ARPIN-AP3S2, CLXN, IL22RA1, UBQLNL,
CYP2A6, NAALADL2, TPD52L3, ARHGAP20, PNPLA2, P2RX7, SLC11A1, MCM6, FAM168A, CD93, THOC2, CTSS, TMEM191C, PDE4DIP, GPRASP1, WFDC12, PLEKHM3, BCL9, FLJ44635, COPS6, NRXN1, MMP19, IFIT1B, TSPYL1, SPINT1,
COL4A6, ATP8B3, CTSO, CD36, MSI1, E2F6, WNT8B, ANKRD50, TSPYL6, COQ9, HAUS6, ARMCX5, SOWAHD, HLA-DQB1, LDLR, ENDOV, ENTPD2, GLI2, ROR2, CNPY3, CC2D1B, UCP3, GABRA4, KRR1, TLR4,
MSN, BTN2A2, RCBTB2, TFDP3, PCDH11Y, TSLP, PTCH2, CASP2, CHRNA2, ZBP1, ASB16-AS1, FAM163B, MOB3B, ZXDC, SPA17, TMPRSS11D, BTG1, HYDIN, DOCK9, PCDH11X, RSPH10B, PTGES3, PIERCE1, CCNDBP1, EREG,
TMEM52B, SMNDC1, UGT2A1, RSPH10B2, PROS1, TYW1B, MTCP1, CDH6, CHRNG, ADAMTSL3, TNFSF8, MRE11, PLEKHA8, BCAP31, CRIM1, CDCA5, SUSD2, FAN1, CLINT1, SLC45A4, FCGR2C, UGT2A2, MAVS, RC3H1, TMIE,
ADGRG3, BPNT1, IRF2BP2, ZNF117, FGF19, NHLRC1, CDK3, RCC1, CTH, IL9R, DOP1A, MFAP3, CFAP97, VPS26B, FBXO5, RAB21, TCHP, EDARADD, NOL8, PLAGL2, CELF1, C1orf198, CYP4F11, CAMKK2, UBE2A,
PDK4, URI1, NCAPH, ZNF26, TCTA, ARIH1, PTGIS, ATF7IP, B4GALNT3, LYPD6, SF3B5, FCGR2A, CDH18, OTOGL, IMPG2, TOR1AIP1, DAZAP1, PDE1C, NUTM2G, TTC14, FARP1, POT1, PACC1, TRAF5, PLOD3,
GJA4, CFHR5, RGS2, POTEM, PRLHR, CNIH3, REST, STX17, ANKRD46, BTN2A1, PHETA1, PHETA2, EXOG, KRT38, PAGR1, PAFAH1B2, NRM, ZFP57, ZDHHC22, DPEP1, EXOSC1, CDR2L, DNMBP, ROR1, LMF2,
MSH5, MYOF, TMEM120B, SLC46A2, MAP3K15, C7, EMP2, PTAFR, TMPRSS11F, SENP1, TSEN2, ANGPTL4, LANCL1, PTPRJ, RBM17, ZDBF2, NAPEPLD, CYP11B1, SF3B4, MUC22, LYRM1, SNRPD1, PNMA8A, PROK1, CCT6A,
PPP1R18, ADAM12, SEMA5A, PDGFA, SEPSECS, CINP, C16orf82, MTUS1, MYCL, ANKS4B, HPSE, MSX2, FBXO28, SEC23B, TMEM232, ELAVL4, PLPP6, ZSWIM5, TFPI, ESR2, SLC26A2, PLN, ZBTB6, CAPRIN2, TMEM237,
TEX2, AP1S2, ZNF536, URB1, ZBTB7C, RGS12, PPP1R12B, SYNGR3, KDM4D, C17orf75, POC1A, TNFSF9, NUDT13, OCA2, TBC1D12, SRSF11, TMEM184A, KSR1, ELMO1, SYS1, LOC100132146, MARK4, FUNDC1, SELP, WWC2,
SH3KBP1, CCDC73, ST8SIA4, TMEM267, OLFML3, NARS1, SLC18B1, POLR1C, DBH, CRTAC1, CXCL12, HEPN1, DNAJB6, ARHGEF39, PPM1L, ICOSLG, CDON, ZWINT, RNMT, CSNK1A1, CCDC28A, ADCY7, IDE, STYK1, GPRIN2,
TRAPPC4, APTX, SLC30A8, MYLK3, HIF3A, PPP1R1B, REPS2, CNGB1, FANCD2, BNIP1, SLC60A2, CYP21A2, SLC39A14, SDK2, ACVR1C, SRI, TMEM196, TPPP, PCDHB7, OSGIN2, HTR3E, RAPGEF6, FSTL5, UBIAD1, MYLIP,
FKBP4, BBOF1, NRBP2, RNF180, PTPN14, LINGO4, TPCN1, LIMCH1, INO80, LY6K, MRPS16, CHID1, MYC, TRAPPC8, IL7R, SLC6A20, PPM1H, SLC17A4, WDR1, SLITRK2, CCR4, TCP10L, SH3RF2, SLC2A13, ADAM22,
FAM114A1, COLQ, MYBPC1, ARL5B, GRIP2, ST8SIA1, FLCN, MTHFR, MBD1, LRRC59, CNTN3, RBBP9, POLH, DAGLB, LSG1, TMEM64, NOX1, INHBC, RNASE3, CFAP74, CDCA8, TSLIG3C, CNBP, AP2B1, ZIM3,
SNED1, DNAJC28, CYB5R5, NWD1, SRRD, PRR5-ARHGAP8, RNASE2, ABHD15, CCT3, KIF13B, NACC2, ARHGAP8, POLR1F, NEK3, TBCD, RALGAPB, TRHDE, PGD, GIPC1, DNAJB2, TOP3A, ATPAF1, CBR1, REXO4, SNHG28,
GAS2, TAFA2, CUX1, POMGNT1, ASXL3, RABL2A, RD3, GADL1, C2CD3, UBN2, RCAN2, TMEM176A, XRCC6, ZNF10, NOL9, VEPH1, NID2, IL2RA, GRIN2A, RIGI, OSER1, SAMD9, CBLN4, MEDAG, IL13RA1,
CIDEC, FNIP1, IFNL2, CAST, C1QTNF1, DISC1, ANKIB1, STARD13, CXCL16, GRTP1, GNB5, C9orf163, MAB21L4, MDGA1, RNF34, EIF2AK3, NTRK2, KHDC1L, CCDC71L, AFG1L, PLEK, CSTF1, FEM1A, TPR, DIRC1,
HNRNPUL1, FLNB, AGPAT5

Link: http://www.targetscan.org/cgi-bin/targetscan/vert_70/targetscan.cgi?mirg=hsa-miR-3664-3p
